diverticulitis
Xenopus laevis, Alliance of Genome Resources disease annotations

An intestinal disease characterized by the formation and inflammation of diverticula within the bowel wall.

Identifier: DOID:7475
Synonyms: diverticulitides
Parent terms: is a gastroenteritis; is a intestinal disease; is a Intraabdominal Infections
Evidence codes: IEA electronic annotation

Associated genes (4):
- slc6a4.L (solute carrier family 6 (neurotransmitter transporter), member 4 L homeolog): marker via orthology, IEA based on SLC6A4 (Hsa)
- slc6a4.S (solute carrier family 6 (neurotransmitter transporter), member 4 S homeolog): marker via orthology, IEA based on SLC6A4 (Hsa)
- slc6a4l.L (solute carrier family 6 (neurotransmitter transporter), member 4 like L homeolog): marker via orthology, IEA based on SLC6A4 (Hsa)
- slc6a4l.S (solute carrier family 6 (neurotransmitter transporter), member 4 like S homeolog): marker via orthology, IEA based on SLC6A4 (Hsa)
